Organism: Homo sapiens
Source: Harmonizome dataset Kinase Library Serine Threonine Kinome Atlas
Set type: kinase
Association: substrate-kinase associations from high-thorughput phosphoproteomics data
Measurement: protein phosphorylation by PSPA

Genes (100):
- UBE2O (ubiquitin conjugating enzyme E2 O)
- ZBTB44 (zinc finger and BTB domain containing 44)
- PPP1R10 (protein phosphatase 1 regulatory subunit 10)
- ASPM (assembly factor for spindle microtubules)
- HUWE1 (HECT, UBA and WWE domain containing E3 ubiquitin protein ligase 1)
- KIAA1671 (KIAA1671)
- SON (SON DNA and RNA binding protein)
- PRICKLE3 (prickle planar cell polarity protein 3)
- EMSY (EMSY transcriptional repressor, BRCA2 interacting)
- TOR4A (torsin family 4 member A)
- WDR81 (WD repeat domain 81)
- TTN (titin)
- SCAF1 (SR-related CTD associated factor 1)
- MYD88 (MYD88 innate immune signal transduction adaptor)
- CAAP1 (caspase activity and apoptosis inhibitor 1)
- NES (nestin)
- PARP10 (poly(ADP-ribose) polymerase family member 10)
- KAT5 (lysine acetyltransferase 5)
- EIF4G1 (eukaryotic translation initiation factor 4 gamma 1)
- MKI67 (marker of proliferation Ki-67)
- TRA2A (transformer 2 alpha homolog)
- DNTTIP1 (deoxynucleotidyltransferase terminal interacting protein 1)
- PDE3A (phosphodiesterase 3A)
- PDE3B (phosphodiesterase 3B)
- BAHD1 (bromo adjacent homology domain containing 1)
- TRPS1 (transcriptional repressor GATA binding 1)
- ESR1 (estrogen receptor 1)
- RASAL3 (RAS protein activator like 3)
- RASAL2 (RAS protein activator like 2)
- THOC5 (THO complex subunit 5)
- PBRM1 (polybromo 1)
- LTF (lactotransferrin)
- FRMD4B (FERM domain containing 4B)
- PRPF38B (pre-mRNA processing factor 38B)
- PELI1 (pellino E3 ubiquitin protein ligase 1)
- RPS6 (ribosomal protein S6)
- ESR2 (estrogen receptor 2)
- CREBZF (CREB/ATF bZIP transcription factor)
- FLJ22184
- SOX9 (SRY-box transcription factor 9)
- SRSF2 (serine and arginine rich splicing factor 2)
- ATR (ATR checkpoint kinase)
- ACTL8 (actin like 8)
- MLPH (melanophilin)
- GAS7 (growth arrest specific 7)
- DEPDC5 (DEP domain containing 5, GATOR1 subcomplex subunit)
- PLEKHA6 (pleckstrin homology domain containing A6)
- SMCHD1 (structural maintenance of chromosomes flexible hinge domain containing 1)
- DMXL1 (Dmx like 1)
- KIF13B (kinesin family member 13B)
- SRBD1 (S1 RNA binding domain 1)
- PRKD2 (protein kinase D2)
- PRKD3 (protein kinase D3)
- RARA (retinoic acid receptor alpha)
- KIF7 (kinesin family member 7)
- DSN1 (DSN1 component of MIS12 kinetochore complex)
- TP53BP1 (tumor protein p53 binding protein 1)
- GRK7 (G protein-coupled receptor kinase 7)
- RARG (retinoic acid receptor gamma)
- RNF111 (ring finger protein 111)
- ATOSB (atos homolog B)
- PRKD1 (protein kinase D1)
- ANKRD33B (ankyrin repeat domain 33B)
- ATRX (ATRX chromatin remodeler)
- PIMREG (PICALM interacting mitotic regulator)
- FRYL (FRY like transcription coactivator)
- PYGO2 (pygopus family PHD finger 2)
- CDCA2 (cell division cycle associated 2)
- CDCA7 (cell division cycle associated 7)
- ZFP91 (ZFP91 zinc finger protein, atypical E3 ubiquitin ligase)
- CHERP (calcium homeostasis endoplasmic reticulum protein)
- IL1A (interleukin 1 alpha)
- AEBP2 (AE binding protein 2)
- KCNN2 (potassium calcium-activated channel subfamily N member 2)
- RSBN1 (round spermatid basic protein 1)
- ARHGAP21 (Rho GTPase activating protein 21)
- PPP1R12C (protein phosphatase 1 regulatory subunit 12C)
- RBM15B (RNA binding motif protein 15B)
- PPIP5K2 (diphosphoinositol pentakisphosphate kinase 2)
- MAP3K2 (mitogen-activated protein kinase kinase kinase 2)
- SETD2 (SET domain containing 2, histone lysine methyltransferase)
- DCLRE1A (DNA cross-link repair 1A)
- CCNYL1 (cyclin Y like 1)
- SPN (sialophorin)
- RASSF1 (Ras association domain family member 1)
- CDK12 (cyclin dependent kinase 12)
- PPP1R12A (protein phosphatase 1 regulatory subunit 12A)
- RBM8A (RNA binding motif protein 8A)
- MSANTD4 (Myb/SANT DNA binding domain containing 4 with coiled-coils)
- SLA2 (Src like adaptor 2)
- PIANP (PILR alpha associated neural protein)
- RNF19A (ring finger protein 19A, RBR E3 ubiquitin protein ligase)
- ZNF212 (zinc finger protein 212)
- KCNJ16 (potassium inwardly rectifying channel subfamily J member 16)
- DGAT1 (diacylglycerol O-acyltransferase 1)
- UBR5 (ubiquitin protein ligase E3 component n-recognin 5)
- CDC25B (cell division cycle 25B)
- CDC25A (cell division cycle 25A)
- RALA (RAS like proto-oncogene A)
- CDK13 (cyclin dependent kinase 13)

Set: AURB
aurora kinase B. This gene encodes a member of the aurora kinase subfamily of serine/threonine kinases. The genes encoding the other two members of this subfamily are located on chromosomes 19 and 20. These kinases participate in the regulation of segregation of chromosomes during mitosis and meiosis through association with microtubules. A pseudogene of this gene is located on chromosome 8. Multiple transcript variants encoding different isoforms have been found for this gene. [provided by RefSeq, Jan 2013] (NCBI Entrez Gene Database, 9212)
